microRNA set: GO0009117 nucleotide metabolic process
Species: Mus musculus
Database: miEAA, miRWalk GO mature

microRNAs (5):
mmu-miR-124-3p, mmu-miR-149-5p, mmu-miR-19b-3p, mmu-miR-30e-5p, mmu-miR-324-3p
